# Dendritic cell, Stomach, Gastric Cancer

Organism: Homo sapiens
Source: CellMarker 2.0
Tissue: Stomach
Condition: Gastric Cancer

Marker genes (13):
- HLA-DQA2 (major histocompatibility complex, class II, DQ alpha 2): experiment (PMID 32060101)
- PPFIBP2 (PPFIB scaffold protein 2): experiment (PMID 34054812)
- CLEC4C (C-type lectin domain family 4 member C): experiment (PMID 32060101)
- CCL17 (C-C motif chemokine ligand 17): experiment (PMID 34054812)
- ID2 (inhibitor of DNA binding 2): experiment (PMID 32060101)
- CCL22 (C-C motif chemokine ligand 22): experiment (PMID 34054812)
- NPR1 (natriuretic peptide receptor 1): experiment (PMID 34054812)
- HSD11B1 (hydroxysteroid 11-beta dehydrogenase 1): experiment (PMID 34054812)
- CD209 (CD209 molecule): experiment (PMID 34054812)
- CD83 (CD83 molecule): experiment (PMID 32060101)
- CCL13 (C-C motif chemokine ligand 13): experiment (PMID 34054812)
- IRF4 (interferon regulatory factor 4): experiment (PMID 32060101)
- IL3RA (interleukin 3 receptor subunit alpha): experiment (PMID 32060101, 34054812)

Cell Ontology: CL:0000451
Papers: Single-Cell Genomic Characterization Reveals the Cellular Reprogramming of the Gastric Tumor Microenvironment. Clinical cancer research : an official journal of the American Association for 2020 (PMID 32060101) | Immune Landscape of Gastric Carcinoma Tumor Microenvironment Identifies a Peritoneal Relapse Relevant Immune Signature. Frontiers in immunology 2021 (PMID 34054812)
